# GO0035239 tube morphogenesis

Organism: Rattus norvegicus
Source: miEAA, miRWalk GO mature

microRNAs (1):
rno-miR-1-3p
